GO term: RNA helicase activity
Species: Candida dubliniensis CD36
Database: Gene Ontology annotations
Description: Unwinding of an RNA helix, driven by ATP hydrolysis.
Identifier: GO:0003724
Synonyms: ATP-dependent RNA helicase activity
Parent terms: is a helicase activity; is a ATP-dependent activity, acting on RNA; is a catalytic activity, acting on RNA
Aspect: molecular function
Evidence codes: IEA electronic annotation

Genes annotated directly: enables, IEA (6):
- CD36_73050 (ATP-dependent RNA helicase)
- CDC47 (DNA replication licensing factor MCM7)
- CDC54 (MCM DNA helicase complex subunit)
- MCM6 (MCM DNA helicase complex subunit)
- CD36_85130 (putative ATP-dependent RNA helicase)
- SKI2 (SKI complex RNA helicase subunit)
